# Apparent Mineralocorticoid Excess Syndrome

Organism: Rattus norvegicus
Source: SMPDB, Enrichment Map gene sets
Note: members projected from human orthologs

Genes (10):
Hsd3b1, Hsd11b1, Cyp11b2, Cyp17a1, Hsd11b2, Cyp21a1, Cyp11b3, Cyp11a1, Akr1d1, Akr1c1

Identifier: SMP0000717
